Organism: Macaca mulatta
Source: Gene Ontology annotations
Aspect: cellular component
Evidence codes: IBA biological aspect of ancestor; IEA electronic annotation

Genes annotated directly (2):
- FBXO6 (F-box protein 6): is active in, IBA
- SYVN1 (synoviolin 1): is active in, IBA | located in, IEA

Genes annotated directly: located in, IEA (18):
CALR, CANX, DERL1, EDEM1, EDEM2, EDEM3, ERLEC1, ERN2, HERPUD1, LIMK2, MAN1B1, RHBDD1, RNF185, RNF5, SEC61B, SEL1L, UGGT1, UGGT2

GO term: endoplasmic reticulum quality control compartment
A subcompartment of the endoplasmic reticulum in which proteins with improper or incorrect folding accumulate. Enzymes in this compartment direct proteins with major folding problems to translocation to the cytosol and degradation, and proteins with minor folding problems to the ER, to interact with chaperon proteins.
Identifier: GO:0044322
Synonyms: ER quality control compartment; ERQC
Parent terms: is a cellular anatomical structure; part of endoplasmic reticulum
